Gene list: positive regulation of ras protein signal transduction
Species: Homo sapiens
Database: Harmonizome dataset GO Biological Process Annotations
Description: Any process that activates or increases the frequency, rate or extent of Ras protein signal transduction. (Gene Ontology, GO_0046579)
Link: http://amigo.geneontology.org/amigo/term/GO:0046579
Set type: biological process
Association: gene-biological process associations from curated gene annotations
Measurement: association by literature curation

Genes (32):
RASGEF1A NRAS MMD2 ADGRG1 KRAS ALS2 F2RL1 RASGRF1 SHOC2 F2R RASGRP4 LPAR2 MAP2K1 LPAR1 DGKI CSF1 RAC1 FGF10 ABRA IGF1 ARRB1 KITLG NOTCH2 COL3A1 EPO
HRAS NTRK1 ITPKB CAMK2D GPR55 NRG1 APOA1
